Organism: Danio rerio
Source: Alliance of Genome Resources disease annotations
Evidence codes: IEA electronic annotation

Associated genes (1):
- tk2 (thymidine kinase 2): implicated via orthology, IEA based on TK2 (Hsa)

Disease: autosomal recessive progressive external ophthalmoplegia with mitochondrial DNA deletions 3
A chronic progressive external ophthalmoplegia that has material basis in homozygous or compound heterozygous mutation in TK2 on chromosome 16q21.
Identifier: DOID:0111523
Synonyms: PEOB3; progressive external ophthalmoplegia, autosomal recessive 3
Parent terms: is a Progressive External Ophthalmoplegia with Mitochondrial DNA Deletions, Autosomal Recessive
